Organism: Sus scrofa
Source: Gene Ontology annotations
Aspect: biological process
Evidence codes: IEA electronic annotation; ISS sequence or structural similarity

Genes annotated directly (2):
- ADAMTS12 (ADAM metallopeptidase with thrombospondin type 1 motif 12): involved in, IEA
- FGF1 (fibroblast growth factor 1): involved in, IEA; ISS

GO term: regulation of endothelial tube morphogenesis
Any process that modulates the frequency, rate or extent of endothelial tube morphogenesis.
Identifier: GO:1901509
Parent terms: is a regulation of morphogenesis of an epithelium
Regulates: regulates endothelial tube morphogenesis
